Gene list: bowing of the legs
Species: Homo sapiens
Database: Harmonizome dataset HPO Gene-Disease Associations
Description: A bending or abnormal curvature affecting a long bone of the leg. (Human Phenotype Ontology, HP_0002979)
Link: http://compbio.charite.de/hpoweb/showterm?id=HP:0002979
Set type: phenotype
Association: gene-phenotype associations by mapping disease genes to disease phenotypes
Measurement: association by data aggregation

Genes (120):
- ACAN (aggrecan)
- ALPL (alkaline phosphatase, biomineralization associated)
- ARSB (arylsulfatase B)
- ATP7A (ATPase copper transporting alpha)
- ATRX (ATRX chromatin remodeler)
- B3GALT6 (beta-1,3-galactosyltransferase 6)
- B3GAT3 (beta-1,3-glucuronyltransferase 3)
- BAZ1B (bromodomain adjacent to zinc finger domain 1B)
- BCOR (BCL6 corepressor)
- BPNT2 (3'(2'), 5'-bisphosphate nucleotidase 2)
- BRAF (B-Raf proto-oncogene, serine/threonine kinase)
- C12orf57 (chromosome 12 open reading frame 57)
- CA2 (carbonic anhydrase 2)
- CANT1 (calcium activated nucleotidase 1)
- CBS (cystathionine beta-synthase)
- CCN6 (cellular communication network factor 6)
- CHST3 (carbohydrate sulfotransferase 3)
- CLCN5 (Cl-/H+ antiporter 5)
- CLCN7 (Cl-/H+ antiporter 7)
- CLIP2 (CAP-Gly domain containing linker protein 2)
- COL10A1 (collagen type X alpha 1 chain)
- COL11A1 (collagen type XI alpha 1 chain)
- COL1A1 (collagen type I alpha 1 chain)
- COL1A2 (collagen type I alpha 2 chain)
- COL2A1 (collagen type II alpha 1 chain)
- COL9A1 (collagen type IX alpha 1 chain)
- COL9A2 (collagen type IX alpha 2 chain)
- COL9A3 (collagen type IX alpha 3 chain)
- COMP (cartilage oligomeric matrix protein)
- CRTAP (cartilage associated protein)
- CTC1 (CST telomere replication complex component 1)
- CTNS (cystinosin, lysosomal cystine transporter)
- CYP19A1 (cytochrome P450 family 19 subfamily A member 1)
- CYP27B1 (cytochrome P450 family 27 subfamily B member 1)
- CYP2R1 (cytochrome P450 family 2 subfamily R member 1)
- DYM (dymeclin)
- DYNC2H1 (dynein cytoplasmic 2 heavy chain 1)
- DYNC2I1 (dynein 2 intermediate chain 1)
- EHHADH (enoyl-CoA hydratase and 3-hydroxyacyl CoA dehydrogenase)
- EIF2AK3 (eukaryotic translation initiation factor 2 alpha kinase 3)
- ELN (elastin)
- EVC (EvC ciliary complex subunit 1)
- EVC2 (EvC ciliary complex subunit 2)
- EXT1 (exostosin glycosyltransferase 1)
- EXT2 (exostosin glycosyltransferase 2)
- FBN1 (fibrillin 1)
- FGFR2 (fibroblast growth factor receptor 2)
- FGFR3 (fibroblast growth factor receptor 3)
- FLNA (filamin A)
- FLNB (filamin B)
- GALNS (galactosamine (N-acetyl)-6-sulfatase)
- GDF5 (growth differentiation factor 5)
- GLB1 (galactosidase beta 1)
- GNPTG (N-acetylglucosamine-1-phosphate transferase subunit gamma)
- GTF2I (general transcription factor IIi)
- GTF2IRD1 (GTF2I repeat domain containing 1)
- HBB (hemoglobin subunit beta)
- HPGD (15-hydroxyprostaglandin dehydrogenase)
- HSPG2 (heparan sulfate proteoglycan 2)
- IDUA (alpha-L-iduronidase)
- IFT172 (intraflagellar transport 172)
- IHH (Indian hedgehog signaling molecule)
- KIF22 (kinesin family member 22)
- KIF7 (kinesin family member 7)
- KRAS (KRas proto-oncogene, GTPase)
- LIFR (LIF receptor subunit alpha)
- LIMK1 (LIM domain kinase 1)
- MAN2B1 (mannosidase alpha class 2B member 1)
- MAP2K1 (mitogen-activated protein kinase kinase 1)
- MAP2K2 (mitogen-activated protein kinase kinase 2)
- MATN3 (matrilin 3)
- MMP13 (matrix metallopeptidase 13)
- MMP9 (matrix metallopeptidase 9)
- MPST (mercaptopyruvate sulfurtransferase)
- MTAP (methylthioadenosine phosphorylase)
- NEK8 (NIMA related kinase 8)
- NF1 (neurofibromin 1)
- NFIX (nuclear factor I X)
- NKX3-2 (NK3 homeobox 2)
- NOTCH2 (notch receptor 2)
- NSD1 (nuclear receptor binding SET domain protein 1)
- OCRL (OCRL inositol polyphosphate-5-phosphatase)
- ORC1 (origin recognition complex subunit 1)
- ORC6 (origin recognition complex subunit 6)
- P3H1 (prolyl 3-hydroxylase 1)
- PAPSS2 (3'-phosphoadenosine 5'-phosphosulfate synthase 2)
- PCNT (pericentrin)
- PCYT1A (phosphate cytidylyltransferase 1A, choline)
- PEPD (peptidase D)
- PHEX (phosphate regulating endopeptidase X-linked)
- PLOD2 (procollagen-lysine,2-oxoglutarate 5-dioxygenase 2)
- POR (cytochrome p450 oxidoreductase)
- RAB23 (RAB23, member RAS oncogene family)
- RAB33B (RAB33B, member RAS oncogene family)
- RBM8A (RNA binding motif protein 8A)
- RFC2 (replication factor C subunit 2)
- RMRP (RNA component of mitochondrial RNA processing endoribonuclease)
- RNU4ATAC (RNA, U4atac small nuclear)
- RUNX2 (RUNX family transcription factor 2)
- SCARF2 (scavenger receptor class F member 2)
- SERPINH1 (serpin family H member 1)
- SETBP1 (SET binding protein 1)
- SHOX (SHOX homeobox)
- SKI (SKI proto-oncogene)
- SLC34A3 (solute carrier family 34 member 3)
- SLCO2A1 (solute carrier organic anion transporter family member 2A1)
- SLCO5A1 (solute carrier organic anion transporter family member 5A1)
- SMOC1 (SPARC related modular calcium binding 1)
- SOX9 (SRY-box transcription factor 9)
- SULF1 (sulfatase 1)
- TBL2 (transducin beta like 2)
- TCTN3 (tectonic family member 3)
- TGFB1 (transforming growth factor beta 1)
- TNFSF11 (TNF superfamily member 11)
- TRPS1 (transcriptional repressor GATA binding 1)
- TRPV4 (transient receptor potential cation channel subfamily V member 4)
- VDR (vitamin D receptor)
- VPS13B (vacuolar protein sorting 13 homolog B)
- WNT7A (Wnt family member 7A)
- ZBTB20 (zinc finger and BTB domain containing 20)
